Structure: Caaapa
Species: Caenorhabditis elegans
Database: Alliance of Genome Resources curated wild-type expression
Description: Embryonic cell of lineage Caaapa fuses into embryonic large hypodermal syncytium hyp7.
Identifier: WBbt:0006502
Parent terms: is a embryonic cell; is a hyp7 precursor cell

Genes expressed here (4):
- ten-1 (EGF-like domain-containing protein;Teneurin-1;Tox-GHH domain-containing protein): (Nematoda Life Stage, in situ reporter) PMID:22938866
- elt-3 (Transcription factor elt-3): (Nematoda Life Stage, immunohistochemistry) PMID:10191044
- lat-1 (Latrophilin-like protein 1): (Nematoda Life Stage, in situ reporter) PMID:22938866
- pal-1 (Homeobox protein pal-1): (Nematoda Life Stage, immunohistochemistry) PMID:11133155
